GO term: presynaptic modulation of chemical synaptic transmission
Species: Rattus norvegicus
Database: Gene Ontology annotations
Description: Any process, acting in the presynapse that results in modulation of chemical synaptic transmission.
Identifier: GO:0099171
Parent terms: is a modulation of chemical synaptic transmission
Child terms with annotated genes: regulation of presynaptic dense core granule exocytosis (4); regulation of protein catabolic process at presynapse, modulating synaptic transmission (1); regulation of translation at presynapse, modulating synaptic transmission (3)
Aspect: biological process
Evidence codes: EXP inferred from experiment; IBA biological aspect of ancestor; IDA direct assay; IEA electronic annotation; IEP expression pattern; IMP mutant phenotype; ISO sequence orthology

Genes annotated directly (19):
- Adora2a (adenosine A2a receptor): involved in, EXP (occurs in glutamatergic synapse; occurs in striatum) PMID:15659214; IDA (occurs in glutamatergic synapse; occurs in striatum) PMID:15659214; IEP (occurs in glutamatergic synapse; occurs in striatum) PMID:15659214
- Adora3 (adenosine A3 receptor): involved in, EXP (occurs in Schaffer collateral - CA1 synapse) PMID:8987783; IDA (occurs in Schaffer collateral - CA1 synapse) PMID:8987783
- Adra1a (adrenoceptor alpha 1A): involved in, EXP (occurs in glutamatergic synapse; occurs in hippocampal formation) PMID:12548707; IDA (occurs in glutamatergic synapse; occurs in hippocampal formation) PMID:12548707
- Adrb2 (adrenoceptor beta 2): involved in, EXP (occurs in glutamatergic synapse; occurs in hypothalamus) PMID:17175110; IDA (occurs in glutamatergic synapse; occurs in hypothalamus) PMID:17175110
- Chrna1 (cholinergic receptor nicotinic alpha 1 subunit): involved in, IBA
- Chrna2 (cholinergic receptor nicotinic alpha 2 subunit): involved in, IBA
- Chrna3 (cholinergic receptor nicotinic alpha 3 subunit): involved in, EXP (occurs in dopaminergic synapse; occurs in striatum) PMID:12065717; IDA (occurs in dopaminergic synapse; occurs in striatum) PMID:12065717; IBA
- Chrna4 (cholinergic receptor nicotinic alpha 4 subunit): involved in, IBA; ISO
- Chrna5 (cholinergic receptor nicotinic alpha 5 subunit): involved in, IBA; ISO
- Chrna6 (cholinergic receptor nicotinic alpha 6 subunit): involved in, IBA; ISO
- Chrna7 (cholinergic receptor nicotinic alpha 7 subunit): involved in, EXP (occurs in glycinergic synapse; occurs in hippocampal formation) PMID:21762741; IDA (occurs in glycinergic synapse; occurs in hippocampal formation) PMID:21762741
- Chrnb3 (cholinergic receptor nicotinic beta 3 subunit): involved in, IBA; IEA; ISO
- Cyth1 (cytohesin 1): involved in, IDA (occurs in neuromuscular junction) PMID:9927699; IMP (occurs in neuromuscular junction) PMID:9927699
- Drd4 (dopamine receptor D4): involved in, EXP (occurs in glutamatergic synapse; occurs in diencephalon) PMID:24155292; EXP (occurs in GABA-ergic synapse; occurs in diencephalon) PMID:24155292; IDA (occurs in glutamatergic synapse; occurs in diencephalon) PMID:24155292; IDA (occurs in GABA-ergic synapse; occurs in diencephalon) PMID:24155292
- Grm8 (glutamate metabotropic receptor 8): involved in, EXP (occurs in glutamatergic synapse; occurs in hypothalamus) PMID:15275822; EXP (occurs in GABA-ergic synapse; occurs in hypothalamus) PMID:15275822; IDA (occurs in glutamatergic synapse; occurs in hypothalamus) PMID:15275822; IDA (occurs in GABA-ergic synapse; occurs in hypothalamus) PMID:15275822
- Htr1a (5-hydroxytryptamine receptor 1A): involved in, EXP (occurs in GABA-ergic synapse; occurs in hippocampal formation) PMID:10381597; IDA (occurs in GABA-ergic synapse; occurs in hippocampal formation) PMID:10381597
- Htr2a (5-hydroxytryptamine receptor 2A): involved in, EXP (occurs in glutamatergic synapse; occurs in forebrain) PMID:12196574; IDA (occurs in glutamatergic synapse; occurs in forebrain) PMID:12196574
- Htr7 (5-hydroxytryptamine receptor 7): involved in, EXP (occurs in brainstem) PMID:26779891; IDA (occurs in brainstem) PMID:26779891
- Prkce (protein kinase C, epsilon): involved in, EXP (occurs in neuromuscular junction) PMID:26625935; IDA (occurs in neuromuscular junction) PMID:26625935

Genes annotated directly: involved in, IEA; ISO (10):
Adra2a Apba2 Bace1 Drd2 Grin3a Grm2 Lamp5 Pfn2 Syt12 Ywhah

Genes annotated directly: involved in, ISO (23):
Adcy1, Adora2b, Apba1, Chrd, Chrm2, Chrnb2, Dgki, Drd1, Gipc1, Glra3, Grm4, Grm7, Gsk3b, Hip1, Myo6, Ngfr, Nog, Nr3c2, Nrn1, Nrxn2, Nrxn3, Oprm1, Rgs19

Further genes annotated to more specific terms (8):
- Fbxl20 (F-box and leucine-rich repeat protein 20)
- Fmr1 (fragile X messenger ribonucleoprotein 1)
- Fxr1 (FMR1 autosomal homolog 1)
- Fxr2 (FMR1 autosomal homolog 2)
- P2rx7 (purinergic receptor P2X 7)
- Rab11b (RAB11B, member RAS oncogene family)
- Rab3a (RAB3A, member RAS oncogene family)
- Unc13b (unc-13 homolog B)
